Relations of Homo sapiens PDS5A in MSigDB transcription factor motif sets, through Pathway Commons

PDS5A has its expression controlled by AHR; CEBPG; LEF1; MECOM; TFCP2.